Diamond-Blackfan anemia 8
Mus musculus, Alliance of Genome Resources disease annotations

A Diamond-Blackfan anemia that has material basis in heterozygous mutation in the RPS7 gene on chromosome 2p25.3.

Identifier: DOID:0111881
Synonyms: DBA8; RPS7-RELATED CONDITION; RPS7-related Diamond-Blackfan anemia
Parent terms: is a autosomal dominant disease; is a Diamond-Blackfan anemia
Evidence codes: IEA electronic annotation

Associated genes (1):
- Rps7 (ribosomal protein S7): implicated via orthology, IEA based on RPS7 (Hsa)
